positive regulation of odontoblast differentiation
Macaca mulatta, Gene Ontology annotations

Any process that activates or increases the frequency, rate or extent of odontoblast differentiation.

Identifier: GO:1901331
Synonyms: up regulation of odontoblast differentiation; up-regulation of odontoblast differentiation; upregulation of odontoblast differentiation
Parent terms: is a regulation of odontoblast differentiation; is a positive regulation of neuroepithelial cell differentiation
Regulates: positively regulates odontoblast differentiation
Aspect: biological process
Evidence codes: IEA electronic annotation

Genes annotated directly: involved in, IEA (5):
- BMP2 (bone morphogenetic protein 2)
- BMP4 (bone morphogenetic protein 4)
- CTNNB1 (catenin beta 1)
- IPO7 (importin 7)
- SERPINE1 (serpin family E member 1)
